tyrosine 3-monooxygenase activator activity
Mus musculus, Gene Ontology annotations

Binds to and increases the activity of tyrosine 3-monooxygenase (tyrosine hydroxylase).

Identifier: GO:0036470
Synonyms: TH activator activity; tyrosine hydroxylase activator activity
Parent terms: is a enzyme activator activity
Aspect: molecular function
Evidence codes: IEA electronic annotation; ISO sequence orthology

Genes annotated directly (1):
- Park7 (Parkinson disease (autosomal recessive, early onset) 7): enables, IEA; ISO
